Organism: Rattus norvegicus
Source: Reactome, Enrichment Map gene sets
Note: members projected from human orthologs

Genes (5):
- Ube2i (ubiquitin-conjugating enzyme E2I)
- Sumo1 (small ubiquitin-like modifier 1)
- Sae1 (SUMO1 activating enzyme subunit 1)
- Uba2 (ubiquitin-like modifier activating enzyme 2)
- Rwdd2b (RWD domain containing 2B)

Pathway: SUMO is transferred from E1 to E2 (UBE2I, UBC9)
Identifier: R-RNO-3065678.1
